vibrissa dermal papilla
Mus musculus, Alliance of Genome Resources curated wild-type expression

Identifier: EMAPA:36483
Parent terms: part of vibrissa
Aspect: anatomical structure

Genes expressed here (10):
- Pax6 (paired box 6): (TS26, immunohistochemistry) PMID:22811268
- Id2 (inhibitor of DNA binding 2): (TS24, RNA in situ) PMID:8922523
- Tcf7l2 (transcription factor 7 like 2, T cell specific, HMG box): (TS28, immunohistochemistry) PMID:11731231; (TS24, immunohistochemistry) PMID:11731231
- Tcf7l1 (transcription factor 7 like 1 (T cell specific, HMG box)): (TS24, immunohistochemistry) PMID:11731231; (TS28, immunohistochemistry) PMID:11731231
- Lhx2 (LIM homeobox protein 2): (TS26, immunohistochemistry) PMID:22115758; (TS27, immunohistochemistry) PMID:22115758; 1 more
- Mki67 (antigen identified by monoclonal antibody Ki 67): (TS24, immunohistochemistry) PMID:11731231
- Ctnnb1 (catenin beta 1): (TS24, immunohistochemistry) PMID:11731231; (TS28, immunohistochemistry) PMID:11731231
- Prdm1 (PR domain containing 1, with ZNF domain): (TS24, immunohistochemistry) PMID:22115758
- Id3 (inhibitor of DNA binding 3): (TS24, RNA in situ) PMID:8922523
- Id1 (inhibitor of DNA binding 1, HLH protein): (TS24, RNA in situ) PMID:8922523
